Organism: Caenorhabditis elegans
Source: Alliance of Genome Resources curated wild-type expression (part 11 of 18)
Further genes annotated only to more specific terms: 1231

Genes expressed here, continued:
- nath-10: (adult Ce, in situ reporter) PMID:15338614; (larva Ce, in situ reporter) PMID:15338614
- metl-1: (adult Ce, in situ reporter) PMID:15338614; (larva Ce, in situ reporter) PMID:15338614
- E02D9.1: (adult Ce, in situ reporter) PMID:15338614; (larva Ce, in situ reporter) PMID:15338614
- ptr-25: (Nematoda Life Stage, immunohistochemistry) PMID:11335932
- mir-40 (ncRNA): (L3 larva Ce, RT-PCR) PMID:23599497; (embryo Ce, RT-PCR) PMID:23599497; 8 more
- sdc-3: (Nematoda Life Stage, immunohistochemistry) PMID:9056777; (embryo Ce, northern) PMID:8431944; 5 more
- rrc-1: (L4 larva Ce, RT-PCR) PMID:17434147; (L2 larva Ce, RT-PCR) PMID:17434147; 4 more
- mnm-2: (L3 larva Ce, in situ reporter) PMID:17244357; (adult Ce, in situ reporter) PMID:17244357; 5 more
- ubc-20: (adult Ce, in situ reporter) PMID:15338614; (larva Ce, in situ reporter) PMID:15338614
- twk-7: (Nematoda Life Stage, in situ reporter) PMID:27535928
- dnc-2: (Nematoda Life Stage, in situ reporter) PMID:18187449; (adult Ce, in situ reporter) PMID:21611156; 4 more
- cdgs-1: (adult Ce, in situ reporter) PMID:15338614; (larva Ce, in situ reporter) PMID:15338614
- cpt-2: (larva Ce, in situ reporter) PMID:15338614; (adult Ce, in situ reporter) PMID:15338614
- daf-7: (dauer larva Ce, northern) PMID:8910282; (adult Ce, in situ reporter) PMID:28107363; 12 more
- ari-1.4: (adult Ce, in situ reporter) PMID:15338614; (larva Ce, in situ reporter) PMID:15338614
- nhr-23: (comma embryo Ce, RNA in situ) PMID:9521900; (blastula embryo Ce, RNA in situ) PMID:9521900; 23 more
- srb-13: (adult Ce, in situ reporter) PMID:15338614; (larva Ce, in situ reporter) PMID:15338614; 1 more
- wrk-1: (Nematoda Life Stage, in situ reporter) PMID:27980068
- C24B5.4: (fully-elongated embryo Ce, in situ reporter) PMID:17244357; (comma embryo Ce, in situ reporter) PMID:17244357; 3 more
- bli-6: (Nematoda Life Stage, expression assay) PMID:37980413
- arrd-15: (Nematoda Life Stage, in situ reporter) PMID:21611156; (L1 larva Ce, in situ reporter) PMID:7581455; 8 more
- srab-14: (larva Ce, in situ reporter) PMID:15338614; (adult Ce, in situ reporter) PMID:15338614
- inf-1: (larva Ce, in situ reporter) PMID:15338614; (embryo Ce, RNA in situ) PMID:7607073
- oma-1: (adult hermaphrodite Ce, immunohistochemistry) PMID:11702779; (Nematoda Life Stage, in situ reporter) PMID:25261697; 13 more
- F41C3.8: (L2 larva Ce, in situ reporter) PMID:11997343; (L1 larva Ce, in situ reporter) PMID:11997343; 4 more
- sir-2.1 (NAD-dependent protein deacetylase sir-2.1): (L4 larva Ce, in situ reporter) PMID:16280150; (Nematoda Life Stage, in situ reporter) PMID:16280150; 8 more
- xpo-3: (larva Ce, in situ reporter) PMID:15338614
- famh-161 (Protein fam-161): (Nematoda Life Stage, in situ reporter) PMID:27930654
- rhy-1: (adult Ce, in situ reporter) PMID:16980385; (L2 larva Ce, in situ reporter) PMID:16980385; 4 more
- raga-1: (Nematoda Life Stage, in situ reporter) PMID:31775035
- F22B5.10: (Nematoda Life Stage, in situ reporter) PMID:21611156
- pals-20: (Nematoda Life Stage, in situ reporter) PMID:37463170
- kqt-2: (Nematoda Life Stage, in situ reporter) PMID:30775442
- snt-3: (Nematoda Life Stage, in situ reporter) PMID:33570571
- set-21: (embryo Ce, in situ reporter) PMID:36125117; (Nematoda Life Stage, in situ reporter) PMID:36125117
- dpy-19: (Nematoda Life Stage, in situ reporter) PMID:11023868; (Nematoda Life Stage, expression assay) PMID:31488562
- npp-18: (larva Ce, in situ reporter) PMID:15338614; (Nematoda Life Stage, in situ reporter) PMID:27623381; 1 more
- wdr-48: (adult Ce, in situ reporter) PMID:15338614; (larva Ce, in situ reporter) PMID:15338614
- srb-3: (larva Ce, in situ reporter) PMID:15338614; (adult Ce, in situ reporter) PMID:15338614
- sql-1: (Nematoda Life Stage, immunohistochemistry) PMID:23444385
- tir-1 (ADP-ribosyl cyclase/cyclic ADP-ribose hydrolase;NAD(+) hydrolase tir-1;Sterile alpha and TIR motif-containing protein 1): (Nematoda Life Stage, expression assay) PMID:15625192; (larva Ce, in situ reporter) PMID:15338614; 2 more
- srpa-68: (larva Ce, in situ reporter) PMID:15338614; (adult Ce, in situ reporter) PMID:15338614
- pop-1: (adult hermaphrodite Ce, immunohistochemistry) PMID:7585963; (L4 larva Ce, in situ reporter) PMID:17244357; 15 more
- F48E8.3: (larva Ce, in situ reporter) PMID:15338614; (adult Ce, in situ reporter) PMID:15338614
- trcs-1: (adult Ce, RNA in situ) PMID:16854972
- tag-348: (L1 larva Ce, in situ reporter) PMID:17848203; (L3 larva Ce, in situ reporter) PMID:17848203; 3 more
- gpd-2: (adult Ce, RNA in situ) PMID:16854972; (adult Ce, in situ reporter) PMID:15338614; 8 more
- tsp-12: (Nematoda Life Stage, expression assay) PMID:31988138; (Nematoda Life Stage, expression assay) PMID:28068334; 1 more
- bus-12: (L3 larva Ce, in situ reporter) PMID:20980242; (adult Ce, in situ reporter) PMID:20980242; 3 more
- smg-4: (L4 larva Ce, in situ reporter) PMID:11997343; (Nematoda Life Stage, in situ reporter) PMID:11368911; 7 more
- pes-5: (embryo Ce, in situ reporter) PMID:8364222
- pfn-1: (Nematoda Life Stage, immunohistochemistry) PMID:12498681; (Nematoda Life Stage, immunohistochemistry) PMID:16317718; 6 more
- trp-1: (embryo Ce, in situ reporter) PMID:17612406; (L1 larva Ce, in situ reporter) PMID:7581455; 3 more
- alh-8: (Nematoda Life Stage, in situ reporter) PMID:21611156
- adr-2: (adult Ce, RT-PCR) PMID:18719245; (embryo Ce, RT-PCR) PMID:18719245; 1 more
- msp-37: (Nematoda Life Stage, immunohistochemistry) PMID:15975936
- ztf-7: (larva Ce, in situ reporter) PMID:15338614; (Nematoda Life Stage, in situ reporter) PMID:22901814; 2 more
- T25D3.4: (larva Ce, in situ reporter) PMID:15338614
- cyn-9: (postembryonic Ce, in situ reporter) PMID:9407005
- bath-38: (L1 larva Ce, in situ reporter) PMID:11997343; (embryo Ce, in situ reporter) PMID:11997343; 4 more
- unc-85: (L1 larva Ce, RT-PCR) PMID:18490010; (embryo Ce, in situ reporter) PMID:18490010; 11 more
- glo-3: (Nematoda Life Stage, in situ reporter) PMID:18780725
- rde-8: (Nematoda Life Stage, in situ reporter) PMID:25635455
- suf-1 (Suppressor of forked domain-containing protein): (adult Ce, northern) PMID:8581741; (L3 larva Ce, northern) PMID:8581741; 3 more
- daf-37: (L4 larva Ce, in situ reporter) PMID:22665789; (L1 larva Ce, in situ reporter) PMID:22665789; 5 more
- mix-1: (Nematoda Life Stage, immunohistochemistry) PMID:9458050; (embryo Ce, immunohistochemistry) PMID:9458050; 1 more
- agxt-1: (adult Ce, in situ reporter) PMID:15338614; (larva Ce, in situ reporter) PMID:15338614; 1 more
- cst-2: (Nematoda Life Stage, in situ reporter) PMID:28011581
- F35G2.1: (adult Ce, in situ reporter) PMID:15338614; (larva Ce, in situ reporter) PMID:15338614
- tag-18: (adult Ce, in situ reporter) PMID:15338614; (larva Ce, in situ reporter) PMID:15338614
- copb-1: (adult Ce, in situ reporter) PMID:15338614; (larva Ce, in situ reporter) PMID:15338614
- hst-3.1: (larva Ce, in situ reporter) PMID:23451335; (embryo Ce, in situ reporter) PMID:23451335; 1 more
- vha-5: (fully-elongated embryo Ce, in situ reporter) PMID:17179093; (Nematoda Life Stage, expression assay) PMID:36913486; 15 more
- ost-1: (larva Ce, in situ reporter) PMID:15338614; (L2 larva Ce, in situ reporter) PMID:8257796; 15 more
- nmr-1: (Nematoda Life Stage, in situ reporter) PMID:16267094; (Nematoda Life Stage, in situ reporter) PMID:11545720
- lin-1: (Nematoda Life Stage, in situ reporter) PMID:21596897; (larva Ce, in situ reporter) PMID:15338614; 1 more
- acd-5: (Nematoda Life Stage, in situ reporter) PMID:35666106
- kin-3: (Nematoda Life Stage, immunohistochemistry) PMID:35685274; (Nematoda Life Stage, in situ reporter) PMID:27881437; 3 more
- her-1: (all stages Ce, northern) PMID:1716965
- max-1: (Nematoda Life Stage, in situ reporter) PMID:12062040
- srg-7: (larva Ce, in situ reporter) PMID:15338614; (adult Ce, in situ reporter) PMID:15338614
- R12E2.13: (adult Ce, in situ reporter) PMID:15338614; (larva Ce, in situ reporter) PMID:15338614
- rnh-1.0: (L2 larva Ce, RT-PCR) PMID:16403028; (L1 larva Ce, RT-PCR) PMID:16403028; 4 more
- mig-10: (adult Ce, in situ reporter) PMID:15338614; (larva Ce, in situ reporter) PMID:15338614; 6 more
- saps-1: (Nematoda Life Stage, immunohistochemistry) PMID:20040490
- srxa-1: (adult Ce, in situ reporter) PMID:15338614; (larva Ce, in situ reporter) PMID:15338614
- ZC13.1: (larva Ce, in situ reporter) PMID:15338614; (adult Ce, in situ reporter) PMID:15338614
- cut-6: (L2d larva Ce, RT-PCR) PMID:12921736; (L2d larva Ce, in situ reporter) PMID:12921736; 2 more
- fat-4 (Delta(5) fatty acid desaturase fat-4): (adult Ce, in situ reporter) PMID:24388754; (larva Ce, in situ reporter) PMID:24388754
- unc-119: (Nematoda Life Stage, in situ reporter) PMID:25501555; (Nematoda Life Stage, expression assay) PMID:32293562; 8 more
- mel-28 (Protein mel-28): (Nematoda Life Stage, in situ reporter) PMID:16950114; (adult Ce, immunohistochemistry) PMID:16950114; 10 more
- sti-1: (adult Ce, RNA in situ) PMID:16854972; (adult Ce, in situ reporter) PMID:15338614; 2 more
- C17E7.4: (adult Ce, RNA in situ) PMID:16854972
- kin-30: (L1 larva Ce, northern) PMID:9731193; (L2 larva Ce, northern) PMID:9731193; 2 more
- tra-4: (enclosing embryo Ce, in situ reporter) PMID:17011494; (L3 larva Ce, in situ reporter) PMID:17244357; 14 more
- rskn-2: (Nematoda Life Stage, in situ reporter) PMID:16049479; (adult Ce, in situ reporter) PMID:15338614; 1 more
- nex-2: (adult Ce, RT-PCR) PMID:17169974; (L1 larva Ce, RT-PCR) PMID:17169974; 6 more
- ccar-1: (Nematoda Life Stage, in situ reporter) PMID:29748380
- dsl-6: (embryo Ce, in situ reporter) PMID:19564624
- Y42G9A.3: (adult Ce, in situ reporter) PMID:15338614; (larva Ce, in situ reporter) PMID:15338614
- M03C11.3: (L4 larva Ce, in situ reporter) PMID:11997343; (L3 larva Ce, in situ reporter) PMID:11997343; 4 more
- sra-17: (larva Ce, in situ reporter) PMID:15338614
- hrpu-2: (Nematoda Life Stage, in situ reporter) PMID:29217678
- mir-251: (adult Ce, in situ reporter) PMID:18981266; (L3 larva Ce, RT-PCR) PMID:23599497; 16 more
- mocs-1: (all stages Ce, in situ reporter) PMID:26239292; (Nematoda Life Stage, in situ reporter) PMID:26239292
- lbp-5: (Nematoda Life Stage, in situ reporter) PMID:21697096; (larva Ce, in situ reporter) PMID:15338614; 7 more
- cnnm-1: (Nematoda Life Stage, in situ reporter) PMID:27564576
- fog-3: (Nematoda Life Stage, immunohistochemistry) PMID:21571637; (L4 larva Ce, immunohistochemistry) PMID:21571637; 4 more
- tofu-4: (Nematoda Life Stage, in situ reporter) PMID:30567997
- die-1 (C2H2-type domain-containing protein): (adult Ce, in situ reporter) PMID:23201143; (adult Ce, in situ reporter) PMID:17244357; 18 more
- pes-7 (Calponin-homology (CH) domain-containing protein): (fully-elongated embryo Ce, in situ reporter) PMID:32101740; (adult Ce, in situ reporter) PMID:15338614; 5 more
- dig-1: (elongating embryo Ce, in situ reporter) PMID:16887823; (L3 larva Ce, in situ reporter) PMID:16887823; 7 more
- dcar-1: (Nematoda Life Stage, in situ reporter) PMID:25086774
- let-502: (Nematoda Life Stage, in situ reporter) PMID:31775035; (L1 larva Ce, in situ reporter) PMID:10208747; 15 more
- irk-2: (Nematoda Life Stage, in situ reporter) PMID:22281198
- sulp-2: (Nematoda Life Stage, in situ reporter) PMID:15814591
- msp-74: (Nematoda Life Stage, immunohistochemistry) PMID:15975936
- kca-1: (Nematoda Life Stage, immunohistochemistry) PMID:20036653; (adult Ce, RNA in situ) PMID:16854972; 1 more
- aly-1: (Nematoda Life Stage, in situ reporter) PMID:30146163
- algn-5 (Dolichyl-phosphate beta-glucosyltransferase;dolichyl-phosphate beta-glucosyltransferase): (larva Ce, in situ reporter) PMID:15338614; (adult Ce, in situ reporter) PMID:15338614
- mir-244: (L1 larva Ce, in situ reporter) PMID:18981266; (L2 larva Ce, RT-PCR) PMID:23599497; 16 more
- Y32H12A.8: (embryo Ce, in situ reporter) PMID:15338614; (larva Ce, in situ reporter) PMID:15338614; 1 more
- aex-6: (Nematoda Life Stage, immunohistochemistry) PMID:16571673
- pid-1: (Nematoda Life Stage, in situ reporter) PMID:31216475
- glb-12: (L1 larva Ce, RT-PCR) PMID:17916248; (L3 larva Ce, RT-PCR) PMID:17916248; 6 more
- ctns-1: (Nematoda Life Stage, in situ reporter) PMID:18227280
- C03A3.2: (adult Ce, in situ reporter) PMID:15338614; (larva Ce, in situ reporter) PMID:15338614
- calm-1: (Nematoda Life Stage, in situ reporter) PMID:23223309
- dlk-1: (Nematoda Life Stage, in situ reporter) PMID:37722038; (Nematoda Life Stage, in situ reporter) PMID:26657059; 2 more
- T04B8.5: (adult Ce, in situ reporter) PMID:15338614; (larva Ce, in situ reporter) PMID:15338614
- unc-77: (adult Ce, in situ reporter) PMID:15338614; (embryo Ce, in situ reporter) PMID:17612406; 2 more
- phf-5: (L4 larva Ce, in situ reporter) PMID:12359262; (L2 larva Ce, in situ reporter) PMID:12359262; 8 more
- ceh-19: (L2 larva Ce, in situ reporter) PMID:17244357; (L4 larva Ce, in situ reporter) PMID:17244357; 8 more
- allo-1: (Nematoda Life Stage, in situ reporter) PMID:21611156; (embryo Ce, in situ reporter) PMID:29255173
- arrd-6: (adult Ce, in situ reporter) PMID:11997343; (L2 larva Ce, in situ reporter) PMID:11997343; 4 more
- calu-1: (L3 larva Ce, RT-PCR) PMID:36979156; (L4 larva Ce, RT-PCR) PMID:36979156; 10 more
- ddi-1: (Nematoda Life Stage, in situ reporter) PMID:27528192
- let-526 (ARID domain-containing protein): (1.5-fold embryo Ce, in situ reporter) PMID:22119053; (adult Ce, in situ reporter) PMID:22119053; 8 more
- kin-2: (L4 larva Ce, western) PMID:2303451; (L1 larva Ce, western) PMID:2303451; 4 more
- Y43E12A.2: (Nematoda Life Stage, in situ reporter) PMID:21611156
- F11A10.5: (adult Ce, in situ reporter) PMID:15338614; (larva Ce, in situ reporter) PMID:15338614
- arle-14: (Nematoda Life Stage, immunohistochemistry) PMID:30140741
- inx-5: (fully-elongated embryo Ce, in situ reporter) PMID:19621339; (larva Ce, in situ reporter) PMID:19621339; 8 more
- pag-3: (L2 larva Ce, in situ reporter) PMID:9169852; (embryo Ce, in situ reporter) PMID:9169852; 11 more
- unc-69: (Nematoda Life Stage, in situ reporter) PMID:16725058
- ttyh-1: (larva Ce, in situ reporter) PMID:15338614; (embryo Ce, in situ reporter) PMID:15338614; 1 more
- ral-1: (adult Ce, in situ reporter) PMID:15338614; (Nematoda Life Stage, in situ reporter) PMID:26459596; 8 more
- ruvb-1: (Nematoda Life Stage, immunohistochemistry) PMID:25437307; (embryo Ce, in situ reporter) PMID:17720918
- phb-1: (L1 larva Ce, in situ reporter) PMID:19812672; (fully-elongated embryo Ce, in situ reporter) PMID:19812672; 7 more
- ins-11: (fully-elongated embryo Ce, in situ reporter) PMID:11274053; (L4 larva Ce, in situ reporter) PMID:11274053; 4 more
- scav-2 (SCAVenger receptor (CD36 family) related): (adult Ce, in situ reporter) PMID:15338614
- R05H5.3: (adult Ce, RNA in situ) PMID:16854972
- hen-1: (Nematoda Life Stage, immunohistochemistry) PMID:12062106
- R74.7: (larva Ce, in situ reporter) PMID:15338614; (adult Ce, in situ reporter) PMID:15338614
- pgp-5: (adult Ce, in situ reporter) PMID:17888400
- Y48A6B.8: (larva Ce, in situ reporter) PMID:15338614; (adult Ce, in situ reporter) PMID:15338614
- tre-2: (adult Ce, in situ reporter) PMID:15338614; (larva Ce, in situ reporter) PMID:15338614
- C08B6.8: (adult Ce, in situ reporter) PMID:15338614; (larva Ce, in situ reporter) PMID:15338614
- lys-1: (Nematoda Life Stage, in situ reporter) PMID:12176330
- dgk-4: (adult Ce, in situ reporter) PMID:15338614; (adult Ce, RNA in situ) PMID:16854972; 1 more
- mir-85: (adult Ce, RT-PCR) PMID:23599497; (L2 larva Ce, in situ reporter) PMID:18981266; 9 more
- erm-1: (Nematoda Life Stage, in situ reporter) PMID:32586975; (L2 larva Ce, in situ reporter) PMID:15177034; 10 more
- sys-1: (Nematoda Life Stage, in situ reporter) PMID:21408209; (Nematoda Life Stage, in situ reporter) PMID:24762815; 3 more
- fat-1: (adult Ce, in situ reporter) PMID:24388754; (larva Ce, in situ reporter) PMID:24388754
- clc-3: (Nematoda Life Stage, in situ reporter) PMID:21611156
- morc-1: (Nematoda Life Stage, expression assay) PMID:28535375
- F53F10.1: (adult Ce, in situ reporter) PMID:21611156; (adult Ce, in situ reporter) PMID:15338614; 3 more
- hpo-40: (Nematoda Life Stage, expression assay) PMID:32338603
- trxr-2: (Nematoda Life Stage, in situ reporter) PMID:22220943; (Nematoda Life Stage, in situ reporter) PMID:22836943; 2 more
- ept-1: (larva Ce, in situ reporter) PMID:15338614; (adult Ce, in situ reporter) PMID:15338614
- orai-1: (Nematoda Life Stage, in situ reporter) PMID:17218360; (adult Ce, in situ reporter) PMID:15338614; 1 more
- C18B2.3: (3-fold embryo Ce, in situ reporter) PMID:17848203; (L4 larva Ce, in situ reporter) PMID:17848203; 5 more
- acs-3: (L3 larva Ce, in situ reporter) PMID:20889131; (embryo Ce, in situ reporter) PMID:20889131; 5 more
- rps-27: (adult Ce, in situ reporter) PMID:15338614; (larva Ce, in situ reporter) PMID:15338614
- abcf-3: (all stages Ce, in situ reporter) PMID:25101958
- T26C12.1 (2-hydroxyacyl-CoA lyase 2): (adult Ce, in situ reporter) PMID:15338614; (larva Ce, in situ reporter) PMID:15338614
- end-1: (gastrulating embryo Ce, RNA in situ) PMID:9353257; (blastula embryo Ce, RNA in situ) PMID:9353257
- sas-7: (4-cell embryo Ce, expression assay) PMID:34545391; (Nematoda Life Stage, expression assay) PMID:34545391; 1 more
- rbx-1: (L1 larva Ce, RT-PCR) PMID:14622138; (adult Ce, RT-PCR) PMID:14622138; 7 more
- moe-3: (L3 larva Ce, in situ reporter) PMID:17244357; (adult Ce, in situ reporter) PMID:17244357; 4 more
- pigq-1: (Nematoda Life Stage, in situ reporter) PMID:21611156
- far-2: (L3 larva Ce, expression assay) PMID:12502713; (adult Ce, in situ reporter) PMID:16717278; 7 more
- efl-1: (adult Ce, RNA in situ) PMID:16854972
- srb-4 (pseudo): (adult Ce, in situ reporter) PMID:15338614; (larva Ce, in situ reporter) PMID:15338614
- tct-1: (L4 larva Ce, RT-PCR) PMID:19285501; (adult Ce, RT-PCR) PMID:19285501; 3 more
- icl-1: (Nematoda Life Stage, in situ reporter) PMID:27090086; (L3 larva Ce, expression assay) PMID:21884719
- gdh-1 (Glutamate dehydrogenase): (Nematoda Life Stage, in situ reporter) PMID:30573525; (adult Ce, in situ reporter) PMID:15338614; 1 more
- msp-33 (Major sperm protein 33): (Nematoda Life Stage, immunohistochemistry) PMID:15975936
- drag-1: (larva Ce, in situ reporter) PMID:15338614; (adult Ce, in situ reporter) PMID:15338614
- lsy-27: (Nematoda Life Stage, in situ reporter) PMID:22901814; (L2 larva Ce, in situ reporter) PMID:17244357; 9 more
- lin-28: (Nematoda Life Stage, in situ reporter) PMID:9054503; (embryo Ce, expression assay) PMID:34496246; 14 more
- nhr-69: (embryo Ce, in situ reporter) PMID:22359515; (embryo Ce, in situ reporter) PMID:14738886; 11 more
- spon-1: (L1 larva Ce, in situ reporter) PMID:18614580; (Nematoda Life Stage, in situ reporter) PMID:18614580; 18 more
- mps-1: (Nematoda Life Stage, immunohistochemistry) PMID:17604313
- spsb-1: (larva Ce, in situ reporter) PMID:24098140; (adult Ce, in situ reporter) PMID:24098140
- zip-7: (blastula embryo Ce, in situ reporter) PMID:17244357; (elongating embryo Ce, in situ reporter) PMID:17244357; 4 more
- ztf-22: (adult Ce, in situ reporter) PMID:17244357; (fully-elongated embryo Ce, in situ reporter) PMID:17244357; 4 more
- ugt-16: (larva Ce, in situ reporter) PMID:20929438; (adult Ce, in situ reporter) PMID:20929438
- F53C11.5: (larva Ce, in situ reporter) PMID:15338614; (adult Ce, in situ reporter) PMID:15338614
- spe-6: (adult hermaphrodite Ce, immunohistochemistry) PMID:12019230
- lfe-2: (L1 larva Ce, in situ reporter) PMID:9491893; (L4 larva Ce, in situ reporter) PMID:9491893; 3 more
- fln-2: (Nematoda Life Stage, in situ reporter) PMID:35575797; (L1 larva Ce, in situ reporter) PMID:21799850; 7 more
- fat-2: (larva Ce, in situ reporter) PMID:15338614; (adult Ce, in situ reporter) PMID:15338614
- ser-3: (adult Ce, in situ reporter) PMID:17021164; (adult Ce, in situ reporter) PMID:15338614; 2 more
- nuo-2: (larva Ce, in situ reporter) PMID:15338614; (adult Ce, in situ reporter) PMID:15338614
- nhr-196: (L2 larva Ce, in situ reporter) PMID:17244357; (fully-elongated embryo Ce, in situ reporter) PMID:17244357; 4 more
- cpr-4: (L4 larva Ce, RT-PCR) PMID:8561899; (L3 larva Ce, RT-PCR) PMID:8561899; 4 more
- nhr-178: (L3 larva Ce, in situ reporter) PMID:17244357; (adult Ce, in situ reporter) PMID:17244357; 4 more
- fbxl-4: (adult Ce, in situ reporter) PMID:11997343; (Nematoda Life Stage, in situ reporter) PMID:11997343
- M176.5: (embryo Ce, RNA in situ) PMID:15987632
- ceh-33: (L3 larva Ce, in situ reporter) PMID:17244357; (adult Ce, in situ reporter) PMID:15338614; 6 more
- gar-1: (all stages Ce, RT-PCR) PMID:10679207
- gpa-6: (Nematoda Life Stage, immunohistochemistry) PMID:15342507; (larva Ce, in situ reporter) PMID:15338614; 2 more
- nol-6: (adult Ce, in situ reporter) PMID:15338614; (larva Ce, in situ reporter) PMID:15338614
- nab-1: (fully-elongated embryo Ce, in situ reporter) PMID:17151015; (L2 larva Ce, in situ reporter) PMID:17151015; 8 more
- nhr-246 (CHK kinase-like domain-containing protein): (embryo Ce, in situ reporter) PMID:31242447; (dauer larva Ce, in situ reporter) PMID:31242447
- lgc-41: (Nematoda Life Stage, expression assay) PMID:36413500
- unc-82: (Nematoda Life Stage, in situ reporter) PMID:19901071
- F28F5.6: (adult Ce, in situ reporter) PMID:15338614; (larva Ce, in situ reporter) PMID:15338614
- fat-6: (adult Ce, in situ reporter) PMID:16839188; (L1 larva Ce, in situ reporter) PMID:16839188; 3 more
- smg-6: (larva Ce, in situ reporter) PMID:15338614; (adult Ce, in situ reporter) PMID:15338614
- glod-4: (larva Ce, in situ reporter) PMID:15338614; (adult Ce, in situ reporter) PMID:15338614
- iglr-2: (Nematoda Life Stage, in situ reporter) PMID:27082444
- ptr-4: (L4 larva Ce, in situ reporter) PMID:34740248; (Nematoda Life Stage, expression assay) PMID:34740248; 4 more
- wee-1.3: (Nematoda Life Stage, in situ reporter) PMID:25298536; (Nematoda Life Stage, immunohistochemistry) PMID:25298536; 7 more
- grd-16: (adult Ce, in situ reporter) PMID:15338614; (larva Ce, in situ reporter) PMID:15338614; 1 more
- fntb-1 (Protein farnesyltransferase subunit beta): (Nematoda Life Stage, in situ reporter) PMID:27300162
- sup-26: (elongating embryo Ce, in situ reporter) PMID:20921392; (Nematoda Life Stage, in situ reporter) PMID:20921392; 10 more
- T10C6.6: (Nematoda Life Stage, in situ reporter) PMID:21611156
- jkk-1: (all stages Ce, in situ reporter) PMID:10393177; (Nematoda Life Stage, in situ reporter) PMID:10393177; 1 more
- nhr-66: (L1 larva Ce, in situ reporter) PMID:11997343; (L2 larva Ce, in situ reporter) PMID:11997343; 8 more
- shn-1: (Nematoda Life Stage, immunohistochemistry) PMID:15013747; (embryo Ce, immunohistochemistry) PMID:15013747; 2 more
- rpi-2: (Nematoda Life Stage, in situ reporter) PMID:15916950
- inx-15: (adult Ce, in situ reporter) PMID:19621339
- mlt-8: (L3 larva Ce, in situ reporter) PMID:16122351; (L4 larva Ce, in situ reporter) PMID:16122351; 4 more
- ced-7: (Nematoda Life Stage, immunohistochemistry) PMID:9635425; (all stages Ce, immunohistochemistry) PMID:9635425
- nhr-187: (L2 larva Ce, in situ reporter) PMID:17244357; (adult Ce, in situ reporter) PMID:17244357; 4 more
- ccpp-1: (Nematoda Life Stage, in situ reporter) PMID:21982591; (adult Ce, in situ reporter) PMID:21982591; 5 more
- unc-26: (larva Ce, in situ reporter) PMID:15338614; (adult Ce, in situ reporter) PMID:15338614; 2 more
- pgp-12: (L1 larva Ce, in situ reporter) PMID:15522294; (L1 larva Ce, in situ reporter) PMID:16159881; 13 more
- zfp-3 (C3H1-type domain-containing protein): (Nematoda Life Stage, in situ reporter) PMID:21611156
- gfi-3 (Protein gfi-3): (fully-elongated embryo Ce, in situ reporter) PMID:20944012; (L4 larva Ce, in situ reporter) PMID:20944012; 9 more
- fbxb-103: (embryo Ce, in situ reporter) PMID:11997343
- hrg-2: (Nematoda Life Stage, in situ reporter) PMID:22303006
- crb-1: (embryo Ce, immunohistochemistry) PMID:11161560
- acy-1: (all stages Ce, in situ reporter) PMID:9526004
- gcy-5: (adult Ce, in situ reporter) PMID:15338614; (larva Ce, in situ reporter) PMID:15338614; 1 more
- sym-4: (adult Ce, in situ reporter) PMID:15338614; (larva Ce, in situ reporter) PMID:15338614
- nhr-56: (adult Ce, in situ reporter) PMID:15338614; (adult Ce, in situ reporter) PMID:17244357; 6 more
- vha-11: (comma embryo Ce, immunohistochemistry) PMID:10846178; (2-fold embryo Ce, immunohistochemistry) PMID:10846178; 4 more
- gcy-22: (Nematoda Life Stage, expression assay) PMID:32916106
- cylc-2: (Nematoda Life Stage, expression assay) PMID:33029584
- F22F7.2: (adult Ce, in situ reporter) PMID:15338614; (larva Ce, in situ reporter) PMID:15338614
- cdc-48.1: (embryo Ce, RT-PCR) PMID:16701565; (embryo Ce, western) PMID:16701565; 19 more
- hsf-1: (L2 larva Ce, RT-PCR) PMID:22360389; (newly molted young adult hermaphrodite Ce, RT-PCR) PMID:22360389; 9 more
- mtm-6: (Nematoda Life Stage, in situ reporter) PMID:14565969; (Nematoda Life Stage, in situ reporter) PMID:12788949
- rsp-5 (putative splicing factor, arginine/serine-rich 5): (Nematoda Life Stage, in situ reporter) PMID:10906451; (adult Ce, in situ reporter) PMID:10906451; 1 more
- madd-2: (L2 larva Ce, in situ reporter) PMID:20627077; (fully-elongated embryo Ce, in situ reporter) PMID:20627077; 10 more
- npr-6: (larva Ce, in situ reporter) PMID:15338614; (adult Ce, in situ reporter) PMID:15338614
- let-767: (Nematoda Life Stage, in situ reporter) PMID:38551495; (L2 larva Ce, expression assay) PMID:18390550; 17 more
- clic-1: (adult Ce, in situ reporter) PMID:15338614; (larva Ce, in situ reporter) PMID:15338614; 1 more
- tank-1: (Nematoda Life Stage, immunohistochemistry) PMID:19104912; (all stages Ce, RT-PCR) PMID:14706351
- npr-16: (adult hermaphrodite Ce, northern) PMID:3735423
- rbc-1: (adult Ce, in situ reporter) PMID:11997343; (L1 larva Ce, in situ reporter) PMID:11997343; 5 more
- eor-1: (L1 larva Ce, in situ reporter) PMID:15355793; (L3 larva Ce, in situ reporter) PMID:21177963; 11 more
- upb-1: (Nematoda Life Stage, in situ reporter) PMID:20840592; (L3 larva Ce, in situ reporter) PMID:20840592; 4 more
- bir-2: (adult Ce, northern) PMID:10209096; (embryo Ce, northern) PMID:10209096
- ulp-2: (Nematoda Life Stage, in situ reporter) PMID:26412237
- lec-11: (adult Ce, in situ reporter) PMID:15338614; (larva Ce, in situ reporter) PMID:15338614
- hda-4: (Nematoda Life Stage, in situ reporter) PMID:17170704
- gsox-1: (adult Ce, RNA in situ) PMID:16854972
- F56C11.3: (larva Ce, in situ reporter) PMID:15338614; (adult Ce, in situ reporter) PMID:15338614
- znfx-1: (Nematoda Life Stage, expression assay) PMID:29775580; (Nematoda Life Stage, expression assay) PMID:29769721
- phdh-1: (larva Ce, in situ reporter) PMID:15338614; (adult Ce, in situ reporter) PMID:15338614
- his-41: (larva Ce, in situ reporter) PMID:15338614; (adult Ce, in situ reporter) PMID:15338614
- sams-5: (adult Ce, in situ reporter) PMID:15338614; (larva Ce, in situ reporter) PMID:15338614
- unc-36: (Nematoda Life Stage, in situ reporter) PMID:25214488; (adult Ce, in situ reporter) PMID:15338614; 4 more
- tbx-2: (enclosing embryo Ce, RNA in situ) PMID:17005176; (Nematoda Life Stage, in situ reporter) PMID:17005176; 37 more
- ZK512.2: (adult Ce, in situ reporter) PMID:15338614; (larva Ce, in situ reporter) PMID:15338614
- top-2: (Nematoda Life Stage, expression assay) PMID:34095779; (Nematoda Life Stage, expression assay) PMID:27707787
- npp-21: (Nematoda Life Stage, in situ reporter) PMID:22901814
- pqn-59: (Nematoda Life Stage, expression assay) PMID:34661238; (Nematoda Life Stage, expression assay) PMID:28576864
- lim-8: (Nematoda Life Stage, immunohistochemistry) PMID:17761533; (larva Ce, in situ reporter) PMID:15338614; 6 more
- C34F6.9: (Nematoda Life Stage, in situ reporter) PMID:22901814
- ins-6: (2-fold embryo Ce, in situ reporter) PMID:11274053; (adult Ce, in situ reporter) PMID:11274053; 12 more
- rmd-1 (Regulator of microtubule dynamics protein 1): (Nematoda Life Stage, in situ reporter) PMID:22901814; (Nematoda Life Stage, immunohistochemistry) PMID:18070910; 1 more
- lgx-1: (embryo Ce, RT-PCR) PMID:22808160; (adult Ce, RT-PCR) PMID:22808160; 1 more
- dpy-28: (Nematoda Life Stage, immunohistochemistry) PMID:18198337; (Nematoda Life Stage, immunohistochemistry) PMID:22025633
- F25H2.12: (Nematoda Life Stage, in situ reporter) PMID:21611156
- scrm-1: (Nematoda Life Stage, immunohistochemistry) PMID:17401362
- lam-3: (elongating embryo Ce, in situ reporter) PMID:12783803; (elongating embryo Ce, immunohistochemistry) PMID:12783803; 17 more
- vha-12: (adult Ce, in situ reporter) PMID:22426883; (adult Ce, in situ reporter) PMID:15338614; 3 more
- ced-4: (embryo Ce, immunohistochemistry) PMID:21886181; (adult Ce, northern) PMID:1286611; 10 more
- nas-25: (larva Ce, in situ reporter) PMID:15338614; (adult Ce, in situ reporter) PMID:15338614
- dis-3: (larva Ce, in situ reporter) PMID:15338614; (adult Ce, in situ reporter) PMID:15338614; 1 more
- nhr-78: (all stages Ce, in situ reporter) PMID:10545240
- C11E4.6 (ANK_REP_REGION domain-containing protein): (L1 larva Ce, in situ reporter) PMID:11997343; (L2 larva Ce, in situ reporter) PMID:11997343; 1 more
- egl-18: (embryo Ce, in situ reporter) PMID:17244357; (embryo Ce, in situ reporter) PMID:14975731; 27 more
- ric-4: (Nematoda Life Stage, immunohistochemistry) PMID:14529613; (adult Ce, in situ reporter) PMID:15338614; 2 more
- eps-8: (L4 larva Ce, in situ reporter) PMID:18833327; (L3 larva Ce, immunohistochemistry) PMID:15558032; 14 more

Structure: C. elegans anatomical entity
An anatomical entity of the nematode Caenorhabditis elegans.
Identifier: WBbt:0000100
Child terms with annotated genes: Cell (4923); Functional system (5725); Anatomy (5205); Nucleus (8)
